negative regulation of MAP kinase activity (GO:0043407)
Homo sapiens, miEAA, GO Annotations indirect mature

microRNAs (692):
hsa-let-7a-5p hsa-let-7b-5p hsa-let-7c-5p hsa-let-7d-5p hsa-let-7e-5p hsa-let-7f-5p hsa-let-7g-5p hsa-let-7i-5p hsa-miR-1-3p hsa-miR-101-3p hsa-miR-101-5p hsa-miR-103a-3p hsa-miR-106a-5p hsa-miR-106b-3p hsa-miR-106b-5p hsa-miR-107 hsa-miR-10b-3p hsa-miR-10b-5p hsa-miR-1180-5p hsa-miR-1184 hsa-miR-1207-3p hsa-miR-122-5p hsa-miR-1229-3p hsa-miR-1229-5p hsa-miR-122b-3p
hsa-miR-122b-5p hsa-miR-1233-5p hsa-miR-1236-3p hsa-miR-1237-3p hsa-miR-124-3p hsa-miR-1247-3p hsa-miR-1248 hsa-miR-1249-5p hsa-miR-1253 hsa-miR-125b-5p hsa-miR-1260a hsa-miR-1260b hsa-miR-1262 hsa-miR-127-5p hsa-miR-1271-5p hsa-miR-1273h-5p hsa-miR-1275 hsa-miR-1277-3p hsa-miR-1277-5p hsa-miR-128-3p hsa-miR-1289 hsa-miR-129-5p hsa-miR-1293 hsa-miR-1302 hsa-miR-1303
hsa-miR-1304-3p hsa-miR-1305 hsa-miR-1306-5p hsa-miR-130a-3p hsa-miR-130b-3p hsa-miR-130b-5p hsa-miR-132-3p hsa-miR-1321 hsa-miR-1322 hsa-miR-1323 hsa-miR-1324 hsa-miR-133a-3p hsa-miR-133b hsa-miR-135a-5p hsa-miR-135b-5p hsa-miR-137-3p hsa-miR-138-5p hsa-miR-139-5p hsa-miR-142-3p hsa-miR-143-5p hsa-miR-145-3p hsa-miR-1468-3p hsa-miR-146a-5p hsa-miR-148a-3p hsa-miR-148b-3p
hsa-miR-149-3p hsa-miR-152-5p hsa-miR-155-3p hsa-miR-155-5p hsa-miR-1587 hsa-miR-15a-5p hsa-miR-15b-5p hsa-miR-16-5p hsa-miR-17-3p hsa-miR-17-5p hsa-miR-181a-5p hsa-miR-181b-5p hsa-miR-181c-5p hsa-miR-181d-5p hsa-miR-182-3p hsa-miR-182-5p hsa-miR-183-5p hsa-miR-185-3p hsa-miR-185-5p hsa-miR-187-5p hsa-miR-188-3p hsa-miR-18a-3p hsa-miR-1908-5p hsa-miR-190a-3p hsa-miR-190a-5p
hsa-miR-190b-5p hsa-miR-191-5p hsa-miR-1914-3p hsa-miR-192-3p hsa-miR-192-5p hsa-miR-193a-3p hsa-miR-193b-3p hsa-miR-193b-5p hsa-miR-194-3p hsa-miR-194-5p hsa-miR-195-5p hsa-miR-196a-3p hsa-miR-197-5p hsa-miR-1976 hsa-miR-199a-3p hsa-miR-199a-5p hsa-miR-199b-5p hsa-miR-19a-3p hsa-miR-19b-3p hsa-miR-200c-3p hsa-miR-202-3p hsa-miR-203b-3p hsa-miR-204-5p hsa-miR-205-5p hsa-miR-208a-5p
hsa-miR-208b-5p hsa-miR-20a-3p hsa-miR-20a-5p hsa-miR-20b-5p hsa-miR-21-3p hsa-miR-21-5p hsa-miR-210-3p hsa-miR-211-5p hsa-miR-2114-3p hsa-miR-2117 hsa-miR-214-5p hsa-miR-215-5p hsa-miR-216a-3p hsa-miR-218-1-3p hsa-miR-218-5p hsa-miR-219b-3p hsa-miR-22-3p hsa-miR-22-5p hsa-miR-221-3p hsa-miR-222-3p hsa-miR-223-5p hsa-miR-2278 hsa-miR-2355-5p hsa-miR-23a-3p hsa-miR-24-2-5p
hsa-miR-24-3p hsa-miR-25-3p hsa-miR-25-5p hsa-miR-26a-1-3p hsa-miR-26a-5p hsa-miR-26b-5p hsa-miR-27a-3p hsa-miR-27a-5p hsa-miR-27b-3p hsa-miR-27b-5p hsa-miR-28-5p hsa-miR-297 hsa-miR-299-3p hsa-miR-29a-5p hsa-miR-302c-5p hsa-miR-302f hsa-miR-30b-3p hsa-miR-30b-5p hsa-miR-30c-1-3p hsa-miR-30c-2-3p hsa-miR-31-5p hsa-miR-3122 hsa-miR-3124-3p hsa-miR-3125 hsa-miR-3132
hsa-miR-3135b hsa-miR-3139 hsa-miR-3144-5p hsa-miR-3148 hsa-miR-3149 hsa-miR-3150b-3p hsa-miR-3151-5p hsa-miR-3153 hsa-miR-3156-3p hsa-miR-3157-5p hsa-miR-3158-3p hsa-miR-3159 hsa-miR-3162-3p hsa-miR-3163 hsa-miR-3165 hsa-miR-3170 hsa-miR-3173-3p hsa-miR-3175 hsa-miR-3178 hsa-miR-3184-3p hsa-miR-3184-5p hsa-miR-3191-3p hsa-miR-3191-5p hsa-miR-3192-3p hsa-miR-3194-3p
hsa-miR-3198 hsa-miR-32-3p hsa-miR-32-5p hsa-miR-320a-3p hsa-miR-324-3p hsa-miR-325 hsa-miR-326 hsa-miR-328-3p hsa-miR-330-5p hsa-miR-335-5p hsa-miR-338-3p hsa-miR-338-5p hsa-miR-342-3p hsa-miR-342-5p hsa-miR-34a-5p hsa-miR-34c-5p hsa-miR-3529-5p hsa-miR-3609 hsa-miR-3615 hsa-miR-3619-3p hsa-miR-362-3p hsa-miR-3620-5p hsa-miR-363-3p hsa-miR-363-5p hsa-miR-3646
hsa-miR-3650 hsa-miR-3652 hsa-miR-3658 hsa-miR-367-3p hsa-miR-3672 hsa-miR-3675-3p hsa-miR-3677-5p hsa-miR-3680-3p hsa-miR-3681-3p hsa-miR-3688-5p hsa-miR-3689a-3p hsa-miR-3689b-3p hsa-miR-3689c hsa-miR-3689d hsa-miR-369-3p hsa-miR-3691-3p hsa-miR-370-3p hsa-miR-3714 hsa-miR-374a-5p hsa-miR-374b-5p hsa-miR-375-3p hsa-miR-376a-2-5p hsa-miR-376a-5p hsa-miR-377-5p hsa-miR-379-5p
hsa-miR-380-5p hsa-miR-383-3p hsa-miR-3907 hsa-miR-3913-5p hsa-miR-3916 hsa-miR-3920 hsa-miR-3924 hsa-miR-3926 hsa-miR-3937 hsa-miR-3940-3p hsa-miR-3973 hsa-miR-3977 hsa-miR-410-3p hsa-miR-411-5p hsa-miR-421 hsa-miR-423-5p hsa-miR-424-5p hsa-miR-4257 hsa-miR-4259 hsa-miR-4260 hsa-miR-4263 hsa-miR-4265 hsa-miR-4266 hsa-miR-4267 hsa-miR-4268
hsa-miR-4275 hsa-miR-4277 hsa-miR-4278 hsa-miR-4279 hsa-miR-4280 hsa-miR-4284 hsa-miR-4294 hsa-miR-4296 hsa-miR-4298 hsa-miR-4300 hsa-miR-4302 hsa-miR-4306 hsa-miR-4309 hsa-miR-4311 hsa-miR-4322 hsa-miR-4325 hsa-miR-4327 hsa-miR-4328 hsa-miR-433-3p hsa-miR-4330 hsa-miR-4418 hsa-miR-4424 hsa-miR-4425 hsa-miR-4426 hsa-miR-4428
hsa-miR-4430 hsa-miR-4433b-3p hsa-miR-4434 hsa-miR-4437 hsa-miR-4447 hsa-miR-4448 hsa-miR-4455 hsa-miR-4458 hsa-miR-4463 hsa-miR-4472 hsa-miR-4477b hsa-miR-4480 hsa-miR-4483 hsa-miR-4486 hsa-miR-4493 hsa-miR-449a hsa-miR-449b-5p hsa-miR-4500 hsa-miR-4504 hsa-miR-4505 hsa-miR-4508 hsa-miR-450a-1-3p hsa-miR-450a-2-3p hsa-miR-450b-3p hsa-miR-450b-5p
hsa-miR-4510 hsa-miR-4514 hsa-miR-4516 hsa-miR-452-3p hsa-miR-4524a-3p hsa-miR-4524b-3p hsa-miR-4525 hsa-miR-454-3p hsa-miR-455-3p hsa-miR-4639-3p hsa-miR-4643 hsa-miR-4644 hsa-miR-4645-5p hsa-miR-4647 hsa-miR-4648 hsa-miR-4651 hsa-miR-4652-3p hsa-miR-4652-5p hsa-miR-4659a-3p hsa-miR-4659b-3p hsa-miR-466 hsa-miR-4662b hsa-miR-4664-5p hsa-miR-4665-3p hsa-miR-4665-5p
hsa-miR-4667-5p hsa-miR-4668-5p hsa-miR-4670-3p hsa-miR-4672 hsa-miR-4673 hsa-miR-4674 hsa-miR-4678 hsa-miR-4682 hsa-miR-4684-5p hsa-miR-4692 hsa-miR-4697-3p hsa-miR-4698 hsa-miR-4699-5p hsa-miR-4700-5p hsa-miR-4701-3p hsa-miR-4714-3p hsa-miR-4716-3p hsa-miR-4717-5p hsa-miR-4722-3p hsa-miR-4722-5p hsa-miR-4723-5p hsa-miR-4728-5p hsa-miR-4731-3p hsa-miR-4735-5p hsa-miR-4739
hsa-miR-4742-5p hsa-miR-4743-3p hsa-miR-4753-3p hsa-miR-4755-3p hsa-miR-4755-5p hsa-miR-4756-5p hsa-miR-4760-5p hsa-miR-4762-3p hsa-miR-4764-5p hsa-miR-4768-3p hsa-miR-4768-5p hsa-miR-4772-3p hsa-miR-4775 hsa-miR-4776-3p hsa-miR-4778-3p hsa-miR-4779 hsa-miR-4784 hsa-miR-4789-3p hsa-miR-4789-5p hsa-miR-4793-3p hsa-miR-4795-5p hsa-miR-4796-5p hsa-miR-4797-5p hsa-miR-4799-5p hsa-miR-4801
hsa-miR-484 hsa-miR-486-3p hsa-miR-491-5p hsa-miR-497-5p hsa-miR-498-5p hsa-miR-5002-5p hsa-miR-5003-3p hsa-miR-5006-3p hsa-miR-5007-5p hsa-miR-500a-3p hsa-miR-5010-5p hsa-miR-5011-5p hsa-miR-503-3p hsa-miR-504-3p hsa-miR-505-3p hsa-miR-505-5p hsa-miR-507 hsa-miR-508-5p hsa-miR-5088-5p hsa-miR-5089-5p hsa-miR-509-3-5p hsa-miR-509-5p hsa-miR-5093 hsa-miR-511-3p hsa-miR-513a-3p
hsa-miR-514a-5p hsa-miR-516b-5p hsa-miR-5187-5p hsa-miR-5194 hsa-miR-519d-3p hsa-miR-526b-3p hsa-miR-541-3p hsa-miR-542-3p hsa-miR-548a-3p hsa-miR-548a-5p hsa-miR-548ab hsa-miR-548ad-5p hsa-miR-548ae-3p hsa-miR-548ae-5p hsa-miR-548ah-5p hsa-miR-548aj-3p hsa-miR-548ak hsa-miR-548am-5p hsa-miR-548ap-5p hsa-miR-548aq-3p hsa-miR-548aq-5p hsa-miR-548ar-3p hsa-miR-548ar-5p hsa-miR-548as-5p hsa-miR-548at-5p
hsa-miR-548au-3p hsa-miR-548au-5p hsa-miR-548av-3p hsa-miR-548ay-5p hsa-miR-548az-3p hsa-miR-548b-5p hsa-miR-548bb-5p hsa-miR-548c-3p hsa-miR-548c-5p hsa-miR-548d-5p hsa-miR-548e-3p hsa-miR-548e-5p hsa-miR-548f-3p hsa-miR-548h-5p hsa-miR-548i hsa-miR-548j-5p hsa-miR-548o-3p hsa-miR-548o-5p hsa-miR-548s hsa-miR-548v hsa-miR-548w hsa-miR-548x-3p hsa-miR-548y hsa-miR-552-5p hsa-miR-557
hsa-miR-5572 hsa-miR-5582-3p hsa-miR-5583-3p hsa-miR-5584-3p hsa-miR-5586-3p hsa-miR-559 hsa-miR-5591-5p hsa-miR-561-3p hsa-miR-563 hsa-miR-564 hsa-miR-567 hsa-miR-5691 hsa-miR-5692a hsa-miR-5692b hsa-miR-5692c hsa-miR-5693 hsa-miR-5694 hsa-miR-5698 hsa-miR-5703 hsa-miR-574-5p hsa-miR-576-3p hsa-miR-576-5p hsa-miR-5787 hsa-miR-590-3p hsa-miR-590-5p
hsa-miR-592 hsa-miR-597-3p hsa-miR-597-5p hsa-miR-605-3p hsa-miR-6077 hsa-miR-608 hsa-miR-6085 hsa-miR-6086 hsa-miR-6090 hsa-miR-6124 hsa-miR-6126 hsa-miR-6127 hsa-miR-6129 hsa-miR-6130 hsa-miR-6132 hsa-miR-6133 hsa-miR-6134 hsa-miR-615-3p hsa-miR-6165 hsa-miR-623 hsa-miR-625-5p hsa-miR-627-3p hsa-miR-628-5p hsa-miR-635 hsa-miR-637
hsa-miR-6499-3p hsa-miR-6501-3p hsa-miR-6510-5p hsa-miR-6512-3p hsa-miR-6512-5p hsa-miR-6513-5p hsa-miR-6514-3p hsa-miR-6516-3p hsa-miR-6516-5p hsa-miR-654-3p hsa-miR-654-5p hsa-miR-658 hsa-miR-659-3p hsa-miR-661 hsa-miR-663a hsa-miR-664b-5p hsa-miR-6715a-3p hsa-miR-6715b-3p hsa-miR-6720-5p hsa-miR-6721-5p hsa-miR-6726-5p hsa-miR-6727-3p hsa-miR-6728-5p hsa-miR-6731-5p hsa-miR-6732-5p
hsa-miR-6733-3p hsa-miR-6733-5p hsa-miR-6734-5p hsa-miR-6736-5p hsa-miR-6737-5p hsa-miR-6738-5p hsa-miR-6739-5p hsa-miR-6742-3p hsa-miR-6742-5p hsa-miR-6745 hsa-miR-6746-5p hsa-miR-6747-3p hsa-miR-6747-5p hsa-miR-6748-5p hsa-miR-6752-5p hsa-miR-6756-5p hsa-miR-6757-3p hsa-miR-6758-5p hsa-miR-6760-5p hsa-miR-6766-5p hsa-miR-6768-5p hsa-miR-6769a-5p hsa-miR-6769b-5p hsa-miR-6770-5p hsa-miR-6772-3p
hsa-miR-6774-5p hsa-miR-6776-5p hsa-miR-6778-5p hsa-miR-6779-5p hsa-miR-6780a-5p hsa-miR-6782-5p hsa-miR-6785-5p hsa-miR-6787-3p hsa-miR-6787-5p hsa-miR-6788-5p hsa-miR-6791-3p hsa-miR-6794-3p hsa-miR-6794-5p hsa-miR-6795-5p hsa-miR-6796-3p hsa-miR-6796-5p hsa-miR-6797-5p hsa-miR-6799-5p hsa-miR-6804-3p hsa-miR-6805-3p hsa-miR-6805-5p hsa-miR-6807-5p hsa-miR-6808-5p hsa-miR-6809-3p hsa-miR-6810-5p
hsa-miR-6811-3p hsa-miR-6812-5p hsa-miR-6813-5p hsa-miR-6816-3p hsa-miR-6819-5p hsa-miR-6823-3p hsa-miR-6826-3p hsa-miR-6827-5p hsa-miR-6829-3p hsa-miR-6830-3p hsa-miR-6830-5p hsa-miR-6832-3p hsa-miR-6833-3p hsa-miR-6836-5p hsa-miR-6838-5p hsa-miR-6842-5p hsa-miR-6844 hsa-miR-6847-5p hsa-miR-6849-3p hsa-miR-6851-5p hsa-miR-6855-5p hsa-miR-6856-3p hsa-miR-6856-5p hsa-miR-6858-5p hsa-miR-6859-5p
hsa-miR-6864-3p hsa-miR-6867-5p hsa-miR-6868-3p hsa-miR-6870-5p hsa-miR-6873-3p hsa-miR-6873-5p hsa-miR-6875-3p hsa-miR-6878-5p hsa-miR-6880-5p hsa-miR-6881-5p hsa-miR-6883-5p hsa-miR-6885-3p hsa-miR-6887-5p hsa-miR-6890-3p hsa-miR-6891-5p hsa-miR-6892-3p hsa-miR-6893-3p hsa-miR-6893-5p hsa-miR-7-5p hsa-miR-708-5p hsa-miR-7106-3p hsa-miR-7106-5p hsa-miR-7110-3p hsa-miR-7110-5p hsa-miR-7111-5p
hsa-miR-7114-3p hsa-miR-7155-5p hsa-miR-7156-3p hsa-miR-7158-3p hsa-miR-7159-5p hsa-miR-760 hsa-miR-766-3p hsa-miR-767-5p hsa-miR-769-3p hsa-miR-7703 hsa-miR-7847-3p hsa-miR-7848-3p hsa-miR-7975 hsa-miR-7977 hsa-miR-8055 hsa-miR-8061 hsa-miR-8062 hsa-miR-8065 hsa-miR-8068 hsa-miR-8077 hsa-miR-8085 hsa-miR-8089 hsa-miR-875-3p hsa-miR-877-3p hsa-miR-877-5p
hsa-miR-887-3p hsa-miR-887-5p hsa-miR-889-5p hsa-miR-891a-3p hsa-miR-891b hsa-miR-9-5p hsa-miR-920 hsa-miR-924 hsa-miR-92a-2-5p hsa-miR-92a-3p hsa-miR-92b-3p hsa-miR-93-5p hsa-miR-936 hsa-miR-940 hsa-miR-944 hsa-miR-96-5p hsa-miR-98-5p
